Organism: Homo sapiens
Source: Harmonizome dataset GO Biological Process Annotations 2023
Set type: biological process
Association: gene-biological process associations from curated gene annotations
Measurement: association by literature curation

Genes (7):
MAPT, PLSCR1, PPP2CA, PPP2CB, PPP1CA, SLC34A1, PPP5C

Set: response to lead ion
Any process that results in a change in state or activity of a cell or an organism (in terms of movement, secretion, enzyme production, gene expression, etc.) as a result of a lead ion stimulus. (Gene Ontology, GO_0010288)
Link: http://amigo.geneontology.org/amigo/term/GO_0010288
